Structure: AVL
Species: Caenorhabditis elegans
Database: WormBase anatomy annotations
Description: Neuron class of one ring and ventral cord interneuron, few synapses.
Identifier: WBbt:0003843
Parent terms: is a interneuron; is a GABAergic neuron; is a motor neuron; is a head neuron; is a nerve ring neuron; part of ventral ganglion (ant)

Genes expressed here (25):
- gpla-1 (Bursicon): WBPaper00062670; WBPaper00065640 | enriched, WBPaper00061340; WBPaper00061651; WBPaper00065841
- egl-36 (Potassium voltage-gated channel protein egl-36): WBPaper00002851 | enriched, WBPaper00061340; WBPaper00065841
- ckr-1 (G-protein coupled receptors family 1 profile domain-containing protein): WBPaper00062141
- glr-1 (Glutamate receptor 1): WBPaper00060815
- flp-22 (SPSAKWMRF-amide 3): WBPaper00024197 | enriched, WBPaper00061340; WBPaper00061651; WBPaper00065841
- nmr-1 (LITAF domain-containing protein): WBPaper00060815 | enriched, WBPaper00065841
- srd-32 (Serpentine receptor class delta-32): WBPaper00053510 | enriched, WBPaper00061340; WBPaper00061651; WBPaper00065841
- lim-6 (LIM/homeobox protein lim-6): WBPaper00003509; WBPaper00060123; WBPaper00060815 | enriched, WBPaper00061340; WBPaper00061651; WBPaper00065841
- lgc-56 (Ligand-Gated ion Channel;Ligand-gated ion channel 50): WBPaper00060815
- nhr-67 (Nuclear hormone receptor family member nhr-67): WBPaper00035106 | enriched, WBPaper00065841
- sng-1 (Synaptogyrin homolog 1): WBPaper00039786
- lad-2 (Ig-like domain-containing protein;Neuroglian): WBPaper00060815
- unc-46 (Lysosome-associated membrane glycoprotein 5): WBPaper00050266; WBPaper00060815 | enriched, WBPaper00061340; WBPaper00061651; WBPaper00065841
- zag-1 (Zinc finger E-box-binding homeobox protein zag-1): WBPaper00055360 | enriched, WBPaper00061340
- snf-11 (Transporter): WBPaper00024600; WBPaper00027352; WBPaper00050266 | enriched, WBPaper00065841
- lin-41 (Protein lin-41): WBPaper00061922
- ceh-48 (One cut domain family member): WBPaper00060123 | enriched, WBPaper00061340
- dop-4 (Dopamine receptor 4): WBPaper00026646
- del-9 (DEgenerin Like): WBPaper00064653 | enriched, WBPaper00065841
- alr-1 (Homeobox ARX homolog alr-1): WBPaper00025052 | enriched, WBPaper00061340; WBPaper00065841
- unc-47 (Vesicular GABA transporter): WBPaper00002911; WBPaper00003619; WBPaper00050266 | enriched, WBPaper00061340; WBPaper00061651; WBPaper00065841
- mab-5 (Homeobox protein mab-5): WBPaper00060123; WBPaper00062521
- smp-1 (Sema domain-containing protein;Semaphorin-1A): WBPaper00005258
- ser-2 (G-protein coupled receptors family 1 profile domain-containing protein;Tyramine receptor Ser-2): WBPaper00060815 | enriched, WBPaper00065841
- unc-25 (Glutamate decarboxylase;Glutamate decarboxylase 1): WBPaper00001759; WBPaper00003350; WBPaper00003619; 2 more | enriched, WBPaper00061340; WBPaper00061651; WBPaper00065841

Genes expressed here: WBPaper00060123 (14):
- ceh-82 (Homeobox domain-containing protein)
- ceh-21 (Homeobox protein ceh-21)
- ceh-39 (Homeobox protein ceh-39)
- ceh-58 (Homeobox domain-containing protein)
- ceh-44 (Homeobox protein cut-like ceh-44)
- ceh-38 (Homeobox protein ceh-38;One cut domain family member)
- cog-1 (Homeobox domain-containing protein)
- ceh-74 (Homeobox domain-containing protein)
- ceh-30 (Homeobox protein ceh-30)
- zfh-2 (Zinc Finger and Homeobox;Zinc finger homeobox protein 4;Zinc finger protein)
- ceh-89 (Homeodomain-only protein)
- ceh-41 (Homeobox domain-containing protein)
- ceh-88 (Homeobox domain-containing protein)
- ceh-100 (Homeobox domain-containing protein)

Genes expressed here: enriched, WBPaper00061340 (206):
aex-3, ZK265.7, C13F10.5, magu-3, ccdc-149, hil-1, B0286.1, ppk-2, F16B3.3, tmem-132, cnc-2, mbl-1, C46C11.3, gpc-2, Y53F4B.39, F14F9.6, nlp-48, cdh-9, rsf-1, emc-3, pqn-71, F54F2.14, rab-19, F40F8.1, ZK973.9,
T10D4.15, F16B4.2, mig-1, ZK652.8, cah-6, F13E6.1, kin-2, K09A11.1, C16C8.18, unc-14, F31B12.4, cdka-1, F28F9.2, Y17G7B.22, hsp-70, M03A1.3, R07G3.8, unc-57, nlp-10, bar-1, unc-13, R12G8.1, trp-1, twk-49, pes-7,
egg-4, M04B2.7, Y72A10A.1, glb-7, T04F8.7, rcan-1, mksr-1, tag-275, sdz-19, F31D4.8, acr-18, hlh-13, max-1, tpan-1, T23D8.3, marc-4, Y34D9A.8, kpc-1, twk-39, clec-12, F55H2.5, lec-3, cho-1, Y46G5A.14, ast-1,
C35C5.10, ZK54.3, unc-77, F38B2.4, nmtn-1, R11G10.3, tbc-16, his-62, lge-1, fbxc-31, chs-1, acy-1, lin-10, nep-11, daf-16, pmp-3, unc-108, F09B9.5, K01A12.3, ZK1010.10, C14A11.6, npr-9, unc-115, clc-20, mps-2,
cah-1, ugt-16, C01G5.25, H10E21.5, C01H6.3, syg-1, ncx-4, flp-12, T10B5.4, T19C3.3, apt-9, nex-1, F23D12.4, spe-58, nssp-70, snt-1, M03C11.1, ncs-2, T04F8.3, rab-3, casy-1, F20G2.5, dhs-17, nssp-60, F46B6.2,
ben-1, gpn-1, unc-130, F45H10.5, mex-1, Y47G6A.14, Y73F8A.5, B0198.3, ric-4, ZK899.1, C34H4.5, K05F1.6, myo-1, M05D6.3, scrm-3, Y39A1A.22, slc-17.1, mab-20, unc-10, ric-19, nlp-59, trpa-2, Y54E10BL.3, F26E4.3, srw-95,
F17C8.3, sipa-1, elo-7, nssp-15, acr-12, F18G5.1, F55G7.5, tbc-7, plin-1, sem-4, lfi-1, ubh-2, C31H5.5, npr-24, C25G4.7, C27D6.1, F34D10.3, calf-1, F32B5.2, cank-26, K07D4.4, lron-3, C05E11.3, T19D12.6, ppm-1.H,
F15G9.1, R13H7.2, M176.5, his-37, stg-2, ZK218.1, R07A4.2, jip-1, ztf-26, ZK792.4, his-41, K01H12.4, T01C1.4, gpa-7, ptb-1, ZK287.1, aakg-3, plst-1, C14A11.2, F52B11.5, tsp-20, taf-3, Y39A1A.16, str-32, Y102A5C.36,
goa-1, nssp-77, tba-9, unc-1, hlh-3, twk-35

Genes expressed here: enriched, WBPaper00061340; WBPaper00061651; WBPaper00065841 (32):
aex-2, C54G4.5, C56G2.4, cca-1, ceh-27, egl-21, egl-3, F10E7.9, flp-28, gly-12, H10D18.5, hot-7, K02F2.5, ncs-7, nlp-6, nmur-3, nrsn-1, nssp-5, nssp-74, pgal-1, sre-3, sul-1, T01G1.2, T02E9.5, tag-180,
tsp-7, twk-14, unc-104, unc-80, W02C12.2, Y51H4A.1, ZK353.10

Genes expressed here: enriched, WBPaper00061340; WBPaper00061651 (18):
cab-1, cutl-15, F28E10.1, F56F10.2, frm-1, ida-1, kcnl-1, mec-12, mtpn-1, oig-5, pde-4, pghm-1, R05D7.3, sbt-1, ubh-1, unc-76, W05H12.1, Y57G11C.22

Genes expressed here: enriched, WBPaper00061340; WBPaper00065841 (33):
iglr-3, pll-1, gadr-4, C45G9.8, C50F4.9, K01F9.2, glr-5, ser-7, R07B1.11, cfz-2, C41G7.7, tag-321, cah-2, glb-32, ceh-24, sol-2, C54D10.5, fmi-1, ctbp-1, ZK816.1, twk-22, shw-1, glb-27, prdm-14, F15G9.6,
ZC15.10, gpa-2, ztf-11, F38B6.6, phf-31, fbxl-5, nlp-62, eva-1

Genes expressed here: enriched, WBPaper00061651 (21):
- act-4 (Actin;Actin-4)
- AH9.6 (uncharacterized protein)
- anat-1 (N-acetyltransferase domain-containing protein)
- apm-3 (MHD domain-containing protein)
- C15H9.9 (Protein sleepless)
- chdp-1 (Calponin homology domain-containing protein)
- F07H5.3 (pseudo)
- F23A7.4 (RT_RNaseH_2 domain-containing protein)
- F44E5.4 (Heat shock protein 70)
- F44E5.5 (Heat shock protein 70)
- F47E1.20 (C2H2-type domain-containing protein)
- mxl-3 (Protein mxl-3)
- pab-1 (Polyadenylate-binding protein)
- pck-2 (Phosphoenolpyruvate carboxykinase)
- rpl-41.2 (60S ribosomal protein L41)
- sec-62 (Translocation protein SEC62)
- T14G8.3 (Hypoxia up-regulated protein 1)
- T19H5.4 (uncharacterized protein)
- twf-2 (Twinfilin)
- unc-54 (Myosin-4)
- ZC443.4 (DUF659 domain-containing protein)

Genes expressed here: enriched, WBPaper00061651; WBPaper00065841 (15):
asd-2, col-89, dyc-1, F13E9.11, flp-6, idpa-2, mps-1, mtcl-1, nhr-19, nlp-21, nssp-79, srx-17, T10E9.5, txt-13, Y64G10A.7

Genes expressed here: enriched, WBPaper00065841 (275):
abu-14, ace-3, acr-23, acr-9, agr-1, ahr-1, appg-1, arrd-14, avr-15, B0034.5, B0198.2, B0205.4, B0563.1, C05D10.4, C06E7.2, C07C7.1, C09E7.10, C16B8.2, C17E4.10, C17F4.11, C17F4.8, C17H11.1, C17H12.12, C17H12.3, C26B9.5,
C34C6.3, C40H1.8, C47E12.2, C50B8.4, C50D2.6, C53C11.5, cah-3, ceh-22, ceh-32, ceh-62, che-10, ckr-2, clec-175, clh-1, col-186, col-99, cpx-1, cpx-2, ctdh-1, cyp-33C2, D1005.6, D1022.9, daf-37, dbd-14, dct-19,
dgk-5, DH11.5, dhc-3, die-1, dlc-2, dmsr-3, dmsr-4, drn-1, droe-4, dyf-7, E01G6.1, E02H1.6, EEED8.2, efn-4, EGAP1.1, ensh-1, F02A9.1, F02A9.7, F13H10.1, F13H6.5, F14F9.5, F14F9.8, F16C3.1, F18E9.1, F20B6.4,
F21C10.6, F23H12.3, F26A1.3, F28C6.5, F31A3.5, F31D5.6, F36G3.3, F36H9.7, F38G1.3, F40A3.6, F46F3.3, F49D11.11, F49E10.4, F52H2.3, F54E4.4, F55G11.1, F56C4.1, F56C9.8, F57B1.5, F59B2.8, F59G1.4, fkh-10, flp-11, flp-21, flp-27,
flp-7, fmil-1, frm-3, frpr-15, frpr-3, frpr-5, fut-8, gar-1, gar-3, gbb-2, glb-11, glc-4, glna-3, gmeb-2, gopc-1, gpa-14, gpa-4, H01G02.3, H09F14.1, hic-1, hlb-1, hot-1, hot-8, ifd-2, igcm-2,
ilys-4, irk-1, irk-2, K03A11.9, K06A4.2, K07A12.8, K07C11.8, K07E1.1, K11E4.6, K11H12.9, kal-1, kcnl-4, kle-2, klp-4, kqt-3, kvs-1, let-23, lev-1, lgc-33, lgc-39, lgc-54, lgc-55, linc-16, linc-55, lip-1,
lon-2, lron-11, lron-15, M142.5, M70.3, madd-4, magu-2, mct-6, mgl-1, mod-1, myo-6, nekl-1, nep-1, nep-21, nhr-116, nlp-40, nlp-52, nlp-71, nlp-78, nlp-81, nmy-3, npr-27, npr-28, npr-8, nspb-7,
nssp-11, nssp-19, nssp-50, nssp-64, nuc-1, nyn-3, oac-12, odr-2, osta-2, pdf-1, peli-1, pes-4, pha-4, pkhm-2, prkl-1, pst-2, ptr-12, ptr-5, R02D5.3, R07E3.7, R10H10.4, R13A5.15, rabr-2, rgs-1, rhgf-1,
ric-7, rig-4, rocf-1, sdc-1, ser-4, ser-6, shl-1, smvt-1, snf-1, sox-2, sqr-1, sra-10, srd-33, sre-6, srg-69, srh-46, srlf-5, srsx-17, srsx-19, srsx-6, srsx-7, srt-61, srw-94, srx-41, sssh-1,
ssu-2, sto-2, subs-4, sup-12, T01B10.5, T02E1.8, T05H10.1, T05H4.3, T06F4.1, T07A9.12, T12A7.2, T14B4.9, T14G8.4, T19D7.5, T19H12.6, T20B3.14, T28D9.16, T28D9.4, tag-191, ten-1, tmem-189, ttc-39B, twk-11, unc-32, unc-9,
vab-1, vap-1, VB0395L.1, vps-54, W04A8.2, W05G11.8, W09G3.1, Y10G11A.1, Y116A8C.44, Y116A8C.465, Y119D3B.10, Y11D7A.1, Y13C8A.4, Y32F6A.4, Y37E11AL.1, Y37E11AL.15, Y37F4.7, Y44A6D.6, Y47A7.2, Y54F10AM.6, Y57G11C.46, Y6B3B.7, ZK353.4, ZK742.6, ztf-1
